Organism: Homo sapiens
Source: GenCC gene-disease validity submissions

Genes (1):
- GABRA5 (gamma-aminobutyric acid type A receptor subunit alpha5): moderate (autosomal dominant, Ambry Genetics); strong (autosomal dominant, Labcorp Genetics (formerly Invitae)) PMID:27622563 PMID:27894106; strong (autosomal dominant, PanelApp Australia) PMID:29961870 PMID:31056671

Disease: developmental and epileptic encephalopathy, 79
Identifier: MONDO:0032813
